# GO0050708 regulation of protein secretion

Organism: Mus musculus
Source: miEAA, miRWalk GO mature

microRNAs (8):
- mmu-let-7b-5p
- mmu-miR-124-3p
- mmu-miR-125b-5p
- mmu-miR-298-5p
- mmu-miR-30e-5p
- mmu-miR-340-5p
- mmu-miR-351-5p
- mmu-mir-483
